CTDSP1
Homo sapiens, Harmonizome dataset DEPOD Substrates of Phosphatases

CTD (carboxy-terminal domain, RNA polymerase II, polypeptide A) small phosphatase 1. This gene encodes a member of the small C-terminal domain phosphatase (SCP) family of nuclear phosphatases. These proteins play a role in transcriptional regulation through specific dephosphorylation of phosphoserine 5 within tandem heptapeptide repeats of the C-terminal domain of RNA polymerase II. The encoded protein plays a role in neuronal gene silencing in non-neuronal cells, and may also inhibit osteoblast differentiation. Alternatively spliced transcript variants encoding multiple isoforms have been observed for this gene. [provided by RefSeq, Oct 2011] (NCBI Entrez Gene Database, 58190)

Link: http://www.koehn.embl.de/depod/showp.php?gene=CTDSP1
Set type: phosphatase
Association: substrate-phosphatase associations from curation of literature and protein informatics databases
Measurement: association by data aggregation

Genes (4):
- SMAD2 (SMAD family member 2)
- POLR2A (RNA polymerase II subunit A)
- SMAD1 (SMAD family member 1)
- SMAD3 (SMAD family member 3)
